GO term: epithelial cell proliferation involved in prostatic bud elongation
Species: Macaca mulatta
Database: Gene Ontology annotations
Description: The multiplication of epithelial cells, contributing to the expansion of the primary prostatic bud.
Identifier: GO:0060517
Parent terms: is a epithelial cell proliferation involved in prostate gland development; part of primary prostatic bud elongation
Aspect: biological process
Evidence codes: ISS sequence or structural similarity

Genes annotated directly (1):
- SOX9 (SRY-box transcription factor 9): involved in, ISS
